GO term: neuron maturation
Species: Caenorhabditis elegans
Database: Gene Ontology annotations
Description: A developmental process, independent of morphogenetic (shape) change, that is required for a neuron to attain its fully functional state.
Identifier: GO:0042551
Parent terms: is a cell maturation; part of neuron development
Child terms with annotated genes: neuron remodeling (8)
Aspect: biological process
Evidence codes: NAS non-traceable author statement

Genes annotated directly (2):
- lep-2 (E3 ubiquitin-protein ligase makorin): involved in, NAS PMID:31264582
- lin-28 (Protein lin-28): involved in, NAS PMID:31264582

Complexes and other annotated entities (1):
- lep-2-lep-5-lin-28 ubiquitin ligase complex: involved in, NAS PMID:31264582

Further genes annotated to more specific terms (8):
unc-104, irx-1, unc-55, egl-19, oig-1, unc-2, unc-8, dhc-1
